Organism: Saccharomyces cerevisiae S288C
Source: Saccharomyces Genome Database phenotype annotations

Genes whose perturbation gives this phenotype (8):
- HOG1 (mitogen-activated protein kinase HOG1): null, classical genetics PMID:16885417
- GUP1 (O-acyltransferase): null, classical genetics, strong sensitivity to the metalloid As(III); a Δpil1 Δgup1 double mutant is more severely affected a PMID:33355361
- SSK2 (mitogen-activated protein kinase kinase kinase SSK2): null, classical genetics PMID:16885417
- PBS2 (mitogen-activated protein kinase kinase PBS2): null, classical genetics PMID:16885417
- ADH1 (alcohol dehydrogenase ADH1): null, homozygous diploid, systematic mutation set, effective concentration (EC) 10 with growth inhibition greater than or equal to 80% PMID:18437200
- SSK1 (mitogen-activated protein kinase kinase kinase SSK1): null, classical genetics PMID:16885417
- YML094C-A: null, homozygous diploid, systematic mutation set, effective concentration (EC) 10 with growth inhibition greater than or equal to 80% PMID:18437200
- STE11 (mitogen-activated protein kinase kinase kinase STE11): null, classical genetics PMID:16885417

Phenotype: metal resistance: decreased (sodium arsenite)
Parent terms: is a metal resistance: decreased
